Organism: Pseudomonas aeruginosa PAO1
Source: Gene Ontology annotations
Aspect: biological process
Evidence codes: IBA biological aspect of ancestor

Genes annotated directly (3):
- PA2377 (hypothetical protein): involved in, IBA
- PA3250 (hypothetical protein): involved in, IBA
- PA0222 (hypothetical protein): involved in, IBA

GO term: thiamine transport
The directed movement of thiamine into, out of or within a cell, or between cells, by means of some agent such as a transporter or pore. Thiamine is vitamin B1, a water soluble vitamin present in fresh vegetables and meats, especially liver.
Identifier: GO:0015888
Synonyms: thiamin transport; vitamin B1 transport
Parent terms: is a vitamin transport; is a nitrogen compound transport; is a sulfur compound transport
